abnormal nonmotile primary cilium morphology
Mus musculus, Mouse Genome Informatics, Mammalian Phenotype annotations of single-gene genotypes

any structural anomaly of a primary cilium which contains a variable array of axonemal microtubules but does not contain molecular motors; nonmotile primary cilia are found on many different cell types and function as sensory organelles that concentrate and organize sensory signaling molecules

Identifier: MP:0013205
Synonyms: abnormal immotile primary cilium morphology; abnormal nonmotile primary cilia morphology; abnormal sensory cilium morphology
Parent terms: is a abnormal primary cilium morphology
Child terms with annotated genes: abnormal kinocilium morphology (21); abnormal kidney epithelial cell primary cilium morphology (24); abnormal olfactory epithelium cilium morphology (8); abnormal cholangiocyte primary cilium morphology (3); abnormal embryonic neuroepithelium primary cilium morphology (13); abnormal photoreceptor connecting cilium morphology (12); abnormal pancreatic primary cilium morphology (1)

Genes whose perturbation gives this phenotype (4):
- Gorab (golgin, RAB6-interacting): Gorab<Gt(XG183)Byg>/Gorab<Gt(XG183)Byg> PMID:26967474
- Cc2d2a (coiled-coil and C2 domain containing 2A): Cc2d2a<tm1Asw>/Cc2d2a<tm1Asw> PMID:24947469
- Sdccag8 (serologically defined colon cancer antigen 8): Sdccag8<tm1e(EUCOMM)Wtsi>/Sdccag8<tm1e(EUCOMM)Wtsi> PMID:25088364
- Cplane1 (ciliogenesis and planar polarity effector 1): Cplane1<b2b012Clo>/Cplane1<b2b012Clo> PMID:25877302

Further genes annotated to more specific terms (69):
4933427D14Rik Agtpbp1 Alms1 Anks6 Arhgap35 Arl2bp Atmin B9d1 Bbs1 Bbs2 Bbs4 bpck Ccp110 Cct2 Cdh23 Cdk20 Celsr1 Cep152 Cep164 Cep290 Cep55 Cep78 Cetn2 Chd7 Cib2
Cobl Cx3cr1 Dync2i2 Dynll1 Enkd1 Fam161a Fgf10 Gfy Glis3 Gpsm2 Grxcr1 Grxcr2 Hsp90aa1 Ift88 Igf1r Inpp5e Intu Mkks Mks1 Myo6 Nek9 Nphp3 Osbpl2 Pax8 Pcare
Pcdh15 Pdzd7 Pkd1 Pkd2 Pkhd1 Ppp1r35 Ptk7 Rest Spata7 Tctn3 Tmem216 Tmem67 Tmprss3 Ttc8 Ttll3 Ush1g Wdpcp Wdr11 Wwtr1
